DisGeNET
Organism: Homo sapiens
Source: Enrichr
Each entry lists genes associated with a disease.

## Platelet aggregation
Genes: NEURL1, NEURL1-AS1, JMJD1C, CCDC3, GP6, PEAR1

## Platelet aggregation measurement
Genes: NEURL1, NEURL1-AS1, JMJD1C, CCDC3, GP6, PEAR1

## Platelet aggregation test result
Genes: NEURL1, NEURL1-AS1, JMJD1C, CCDC3, GP6, PEAR1

## Pleoconial Myopathies
Genes: IL1A, IL1B, MT-TW, IL6, RRM2B, TNF, VDAC1, CAMKMT

## Pleomorphic carcinoma
Genes: ZEB1, KRT19, EGFR, TP53, ALK

## Pleural Mesothelioma
Genes: BAP1, MTAP, CDKN2A, IRS1, PLAU, TNF, EGFR

## Pleural Neoplasms
Genes: IL1B, NF2, SPP1, EGFR, NFKB1

## Pneumocystis Infections
Genes: BMP1, CD70, MRC1, WAS, PRCP, CD40LG, PGPEP1, DHFR

## Pneumonia due to Klebsiella pneumoniae
Genes: ABCC8, IL23A, ATN1, PLAT, ABCC11, UBAC1, CD44, S100A8

## Pneumonia in children
Genes: GSTM2, CYP2B6, EPHX1, GSTM1, CCL5

## Pneumonia, Viral
Genes: BP34, ACE, IFITM3, BCL6, CXCL2, CXCL1

## Poikilocytosis
Genes: CDAN1, TMPRSS6, CDIN1, KIF23, UMPS, GATA1

## Polio and Post-Polio Syndrome
Genes: IL10, POFUT2, IFNG, B3GLCT, FBXO7, IRF6

## Polybrominated biphenyl measurement
Genes: ADAMTSL1, CYP2B6, PTPRM, DLGAP1, LCLAT1, LOXHD1, MICB

## Polycystic Kidney, Type 1 Autosomal Dominant Disease
Genes: BRD4, PKD1, GANAB, MYC, ANKS6, PPARG, PKD2

## Polyglobulia
Genes: CYB5R3, ACVRL1, FH, PKLR, VHL, ENG, EPOR, SLC30A10

## Polymorphous low grade adenocarcinoma
Genes: DDX3X, MYB, NFIB, S100A1, PRKD1, PRKD2, S100B

## Polymyositis Ossificans
Genes: IL1A, IL1B, CYP27B1, IL6, TNF

## Polymyositis, Idiopathic
Genes: IL1A, IL1B, CYP27B1, IL6, TNF

## Polyneuropathy, Familial
Genes: TTR, EPO, FAP, SCP2, PNPLA6

## Polyostotic fibrous dysplasia
Genes: DIO1, DIO2, BGN, GNAS, GBP1, FGF23, COASY

## Polyposis, Gastric
Genes: STK11, APC, SMAD4, HPGD, TREX1, PPP2R1A, BMPR1A, SOD1

## Polysplenia Syndrome
Genes: CFC1B, LEFTY2, GDF1, ACVR2B, CRIPTO, CFC1, MMP21

## Polysyndactyly
Genes: FZD4, JAG2, SHH, NEDD4L, LRP4, HOXD13, GLI3

## Pontocerebellar Hypoplasia Type 1
Genes: EXOSC8, RARS2, CHMP1A, VRK1, EXOSC3, TSEN54

## Pontocerebellar Hypoplasia Type 2
Genes: TSEN34, TSEN15, SEPSECS, TSEN2, TSEN54

## Poor fine motor coordination
Genes: RAI1, FMR1, PDHX, FXN, SLC30A10

## Popliteal pterygium syndrome
Genes: IL10, RIPK4, POFUT2, IFNG, B3GLCT, FBXO7, IRF6

## Porokeratosis of Mibelli
Genes: FDPS, MVK, PMVK, XRS, EMILIN2, MVD, SLC17A9, TP53

## Porphobilinogen synthase deficiency
Genes: GSTK1, ALAD, HMBS, CPOX, SLCO6A1, PPOX

## Portal hypertensive gastropathy
Genes: RELA, WNK1, ARRB1, SYT1, GORASP1, BCL2, TNF

## Post-Traumatic Hydrocephalus
Genes: CCDC88C, THAS, SIN3A, HYDIN, IFT122, CRPPA

## Post-Traumatic Myelopathy
Genes: P2RX7, AKT1S1, CASP3, HIF1A, AQP4, AQP1, SOD1, VEGFA

## Postaxial polydactyly type A
Genes: PSTPIP1, ZNF141, ELN, IQCE, GLI1, GLI3

## Posterior Fossa Hemorrhage
Genes: F7, UBIAD1, SLC23A1, PLAU, PLAT

## Posterior cortical atrophy syndrome
Genes: LOC107984055, OPN1MW2, GRN, OPN1MW3, PRNP, OPN1MW, PSEN1

## Posterior polar cataract
Genes: BBS2, VIM, CRYAB, ITM2B, ZBTB20

## Posterior rib cupping
Genes: DDR2, BGN, COL11A1, INPPL1, MATN3

## Postoperative Complications
Genes: F7, POMC, BCHE, CALCA, NPPB

## Postoperative Nausea and Vomiting
Genes: FAAH, ABCB1, CD160, CYP2D6, B3GAT1, TACR1, DRD2

